Organism: Danio rerio
Source: Alliance of Genome Resources disease annotations
Evidence codes: IEA electronic annotation

Associated genes (1):
- mfn2 (mitofusin 2): implicated via orthology, IEA based on MFN2 (Hsa)

Disease: multiple symmetric lipomatosis
A condition characterized by the growth of unencapsulated masses of ADIPOSE TISSUE symmetrically deposited around the neck, shoulders, or other sites around the body.
Identifier: DOID:14116
Synonyms: benign symmetrical lipomatosis; cephalothoracic lipodystrophies; cephalothoracic lipodystrophy; cervical symmetrical lipomatosis; familial benign cervical lipomatosis; Launois-Bensaude's lipomatosis
Parent terms: is a lipomatosis
